Gene set: artemisinin BOSS
Species: Homo sapiens
Database: Enrichr library DSigDB
Set type: genes related to a drug: targets, kinase assay hits, perturbation signatures and literature links
Resource: http://tanlab.ucdenver.edu/DSigDB/DSigDBv1.0/

Genes (43):
CASP9 AGRP CYP2B6 CYP2C8 DHFR SCD IL27 EPHB2 POTEM CYCS BCL2 CASP3 POR UBL4A IL4 HSD17B6 TDP1 SMARCB1 CASP8 MMP9 ATP2A3 MPO ABCA1 PPIG CYGB
TAOK1 IL6 DRD2 HTT CDT1 SLC7A1 DECR1 TP53 SLC52A2 TNF HBB RNASEH2A LDHA HLP ALB CDK4 FES ATP1B1
